AT1G49010 (part 4 of 5)
Arabidopsis thaliana, AGRIS AtRegNet

DAP-seq targets, PMID 27203113, continued:
AT5G03420, AT5G03430, AT5G03435, AT5G03445, AT5G03460, AT5G03495, AT5G03545, AT5G03580, AT5G03620, AT5G03660, AT5G03810, AT5G03820, AT5G03837, AT5G03890, AT5G03900, AT5G04000, AT5G04020, AT5G04045, AT5G04070, AT5G04080, AT5G04090, AT5G04120, AT5G04160, AT5G04235, AT5G04250,
AT5G04390, AT5G04420, AT5G04460, AT5G04480, AT5G04500, AT5G04520, AT5G04600, AT5G04670, AT5G04760, AT5G04780, AT5G04860, AT5G04920, AT5G04970, AT5G04980, AT5G05040, AT5G05070, AT5G05090, AT5G05100, AT5G05113, AT5G05130, AT5G05140, AT5G05210, AT5G05240, AT5G05370, AT5G05435,
AT5G05450, AT5G05480, AT5G05520, AT5G05550, AT5G05570, AT5G05750, AT5G05820, AT5G05910, AT5G05965, AT5G05990, AT5G06020, AT5G06030, AT5G06050, AT5G06130, AT5G06180, AT5G06220, AT5G06278, AT5G06330, AT5G06360, AT5G06380, AT5G06400, AT5G06440, AT5G06450, AT5G06470, AT5G06490,
AT5G06520, AT5G06540, AT5G06560, AT5G06580, AT5G06610, AT5G06634, AT5G06670, AT5G06700, AT5G06730, AT5G06740, AT5G06770, AT5G06790, AT5G06805, AT5G06830, AT5G06865, AT5G06980, AT5G07040, AT5G07080, AT5G07170, AT5G07215, AT5G07310, AT5G07315, AT5G07360, AT5G07400, AT5G07570,
AT5G07571, AT5G07625, AT5G07670, AT5G07675, AT5G07685, AT5G07740, AT5G07770, AT5G07790, AT5G07800, AT5G07810, AT5G07820, AT5G07842, AT5G07860, AT5G07870, AT5G07910, AT5G08010, AT5G08090, AT5G08110, AT5G08139, AT5G08230, AT5G08240, AT5G08300, AT5G08305, AT5G08320, AT5G08350,
AT5G08360, AT5G08390, AT5G08400, AT5G08430, AT5G08480, AT5G08520, AT5G08560, AT5G08570, AT5G08600, AT5G08650, AT5G08670, AT5G08720, AT5G09240, AT5G09300, AT5G09310, AT5G09345, AT5G09380, AT5G09430, AT5G09445, AT5G09510, AT5G09655, AT5G09795, AT5G09840, AT5G09850, AT5G09876,
AT5G09880, AT5G09960, AT5G09975, AT5G10010, AT5G10040, AT5G10060, AT5G10080, AT5G10110, AT5G10150, AT5G10190, AT5G10210, AT5G10278, AT5G10290, AT5G10320, AT5G10340, AT5G10350, AT5G10410, AT5G10420, AT5G10455, AT5G10540, AT5G10560, AT5G10570, AT5G10625, AT5G10630, AT5G10650,
AT5G10690, AT5G10710, AT5G10730, AT5G10740, AT5G10800, AT5G10830, AT5G10850, AT5G10946, AT5G10950, AT5G11020, AT5G11027, AT5G11070, AT5G11080, AT5G11242, AT5G11325, AT5G11330, AT5G11350, AT5G11416, AT5G11460, AT5G11470, AT5G11490, AT5G11500, AT5G11560, AT5G11660, AT5G11700,
AT5G11710, AT5G11720, AT5G11730, AT5G11760, AT5G11820, AT5G11850, AT5G11880, AT5G11970, AT5G12043, AT5G12050, AT5G12060, AT5G12085, AT5G12090, AT5G12110, AT5G12120, AT5G12260, AT5G12340, AT5G12350, AT5G12360, AT5G12410, AT5G12420, AT5G12450, AT5G12460, AT5G12880, AT5G12900,
AT5G12910, AT5G12930, AT5G12950, AT5G12960, AT5G13070, AT5G13090, AT5G13130, AT5G13140, AT5G13200, AT5G13210, AT5G13225, AT5G13230, AT5G13250, AT5G13260, AT5G13340, AT5G13400, AT5G13440, AT5G13475, AT5G13485, AT5G13560, AT5G13760, AT5G13825, AT5G13880, AT5G13940, AT5G13980,
AT5G14011, AT5G14030, AT5G14050, AT5G14080, AT5G14105, AT5G14110, AT5G14120, AT5G14140, AT5G14210, AT5G14230, AT5G14240, AT5G14260, AT5G14280, AT5G14290, AT5G14330, AT5G14370, AT5G14440, AT5G14460, AT5G14470, AT5G14480, AT5G14495, AT5G14510, AT5G14520, AT5G14540, AT5G14580,
AT5G14710, AT5G14720, AT5G14730, AT5G14770, AT5G14850, AT5G14880, AT5G14940, AT5G14970, AT5G14980, AT5G14990, AT5G15000, AT5G15010, AT5G15050, AT5G15070, AT5G15140, AT5G15190, AT5G15220, AT5G15240, AT5G15254, AT5G15260, AT5G15280, AT5G15340, AT5G15390, AT5G15400, AT5G15480,
AT5G15500, AT5G15520, AT5G15660, AT5G15680, AT5G15700, AT5G15710, AT5G15802, AT5G15820, AT5G15853, AT5G15870, AT5G15980, AT5G15995, AT5G16030, AT5G16070, AT5G16110, AT5G16120, AT5G16140, AT5G16170, AT5G16200, AT5G16220, AT5G16235, AT5G16280, AT5G16300, AT5G16330, AT5G16350,
AT5G16410, AT5G16500, AT5G16520, AT5G16550, AT5G16567, AT5G16640, AT5G16650, AT5G16660, AT5G16680, AT5G16720, AT5G16730, AT5G16870, AT5G16890, AT5G16900, AT5G16920, AT5G16930, AT5G16960, AT5G16990, AT5G17000, AT5G17040, AT5G17070, AT5G17090, AT5G17160, AT5G17250, AT5G17270,
AT5G17340, AT5G17350, AT5G17360, AT5G17370, AT5G17380, AT5G17410, AT5G17440, AT5G17500, AT5G17510, AT5G17530, AT5G17540, AT5G17560, AT5G17570, AT5G17580, AT5G17590, AT5G17600, AT5G17650, AT5G17730, AT5G17740, AT5G17760, AT5G17795, AT5G17850, AT5G17910, AT5G17960, AT5G17970,
AT5G18037, AT5G18040, AT5G18065, AT5G18090, AT5G18160, AT5G18180, AT5G18200, AT5G18220, AT5G18310, AT5G18320, AT5G18330, AT5G18360, AT5G18400, AT5G18420, AT5G18450, AT5G18460, AT5G18470, AT5G18490, AT5G18590, AT5G18600, AT5G18640, AT5G18650, AT5G18900, AT5G18940, AT5G18970,
AT5G18990, AT5G19025, AT5G19050, AT5G19060, AT5G19090, AT5G19095, AT5G19097, AT5G19110, AT5G19150, AT5G19170, AT5G19190, AT5G19210, AT5G19221, AT5G19230, AT5G19270, AT5G19290, AT5G19315, AT5G19340, AT5G19420, AT5G19440, AT5G19473, AT5G19480, AT5G19540, AT5G19700, AT5G19750,
AT5G19800, AT5G19890, AT5G19920, AT5G19960, AT5G20000, AT5G20030, AT5G20090, AT5G20160, AT5G20170, AT5G20225, AT5G20290, AT5G20310, AT5G20430, AT5G20440, AT5G20447, AT5G20600, AT5G20660, AT5G20740, AT5G20760, AT5G20770, AT5G20780, AT5G20800, AT5G20810, AT5G20820, AT5G20860,
AT5G20950, AT5G21020, AT5G21060, AT5G21070, AT5G21090, AT5G21100, AT5G21110, AT5G21222, AT5G21378, AT5G21535, AT5G21940, AT5G21960, AT5G21970, AT5G22080, AT5G22090, AT5G22140, AT5G22180, AT5G22400, AT5G22440, AT5G22480, AT5G22490, AT5G22530, AT5G22560, AT5G22590, AT5G22600,
AT5G22610, AT5G22620, AT5G22660, AT5G22690, AT5G22700, AT5G22720, AT5G22810, AT5G22820, AT5G22840, AT5G22850, AT5G22930, AT5G22990, AT5G23110, AT5G23170, AT5G23212, AT5G23235, AT5G23240, AT5G23280, AT5G23340, AT5G23380, AT5G23405, AT5G23430, AT5G23480, AT5G23490, AT5G23510,
AT5G23520, AT5G23535, AT5G23540, AT5G23590, AT5G23610, AT5G23640, AT5G23665, AT5G23690, AT5G23700, AT5G23890, AT5G23903, AT5G23908, AT5G23910, AT5G23920, AT5G23950, AT5G23955, AT5G23989, AT5G24050, AT5G24070, AT5G24130, AT5G24165, AT5G24205, AT5G24206, AT5G24210, AT5G24230,
AT5G24260, AT5G24320, AT5G24350, AT5G24352, AT5G24370, AT5G24390, AT5G24430, AT5G24460, AT5G24480, AT5G24490, AT5G24570, AT5G24610, AT5G24650, AT5G24735, AT5G24740, AT5G24820, AT5G24830, AT5G24870, AT5G24880, AT5G24890, AT5G24915, AT5G25000, AT5G25030, AT5G25045, AT5G25070,
AT5G25080, AT5G25170, AT5G25200, AT5G25210, AT5G25230, AT5G25240, AT5G25270, AT5G25290, AT5G25310, AT5G25360, AT5G25400, AT5G25451, AT5G25470, AT5G25500, AT5G25550, AT5G25560, AT5G25580, AT5G25585, AT5G25625, AT5G25630, AT5G25752, AT5G25754, AT5G25790, AT5G25820, AT5G25840,
AT5G25860, AT5G25930, AT5G26114, AT5G26130, AT5G26146, AT5G26200, AT5G26250, AT5G26270, AT5G26300, AT5G26320, AT5G26330, AT5G26345, AT5G26350, AT5G26360, AT5G26582, AT5G26610, AT5G26620, AT5G26622, AT5G26630, AT5G26640, AT5G26670, AT5G26673, AT5G26680, AT5G26730, AT5G26740,
AT5G26749, AT5G26775, AT5G26790, AT5G26800, AT5G26830, AT5G26850, AT5G26970, AT5G26990, AT5G27035, AT5G27095, AT5G27140, AT5G27220, AT5G27230, AT5G27240, AT5G27280, AT5G27310, AT5G27340, AT5G27345, AT5G27370, AT5G27400, AT5G27480, AT5G27490, AT5G27505, AT5G27603, AT5G27606,
AT5G27650, AT5G27700, AT5G27705, AT5G27730, AT5G27760, AT5G27770, AT5G27790, AT5G27800, AT5G27830, AT5G27845, AT5G27850, AT5G27860, AT5G27882, AT5G27890, AT5G27920, AT5G27925, AT5G27950, AT5G27967, AT5G27970, AT5G28000, AT5G28010, AT5G28040, AT5G28050, AT5G28053, AT5G28056,
AT5G28060, AT5G28070, AT5G28076, AT5G28085, AT5G28090, AT5G28130, AT5G28143, AT5G28145, AT5G28150, AT5G28173, AT5G28190, AT5G28210, AT5G28220, AT5G28230, AT5G28235, AT5G28237, AT5G28240, AT5G28250, AT5G28253, AT5G28260, AT5G28285, AT5G28287, AT5G28300, AT5G28310, AT5G28405,
AT5G28420, AT5G28463, AT5G28464, AT5G28468, AT5G28469, AT5G28491, AT5G28495, AT5G28497, AT5G28500, AT5G28515, AT5G28520, AT5G28523, AT5G28524, AT5G28526, AT5G28545, AT5G28550, AT5G28560, AT5G28570, AT5G28600, AT5G28605, AT5G28615, AT5G28620, AT5G28622, AT5G28623, AT5G28627,
AT5G28635, AT5G28642, AT5G28655, AT5G28662, AT5G28672, AT5G28692, AT5G28698, AT5G28710, AT5G28730, AT5G28765, AT5G28776, AT5G28800, AT5G28823, AT5G28845, AT5G28890, AT5G28892, AT5G28894, AT5G28910, AT5G28916, AT5G28917, AT5G28927, AT5G28928, AT5G28929, AT5G28930, AT5G28935,
AT5G28937, AT5G28940, AT5G28960, AT5G29020, AT5G29029, AT5G29210, AT5G29436, AT5G29560, AT5G29577, AT5G29580, AT5G29602, AT5G29624, AT5G29890, AT5G30247, AT5G30276, AT5G30390, AT5G30450, AT5G30460, AT5G30490, AT5G30495, AT5G30721, AT5G30942, AT5G31122, AT5G31314, AT5G31412,
AT5G31511, AT5G31668, AT5G31685, AT5G31702, AT5G31752, AT5G31770, AT5G31804, AT5G31821, AT5G31838, AT5G31905, AT5G31923, AT5G31932, AT5G31962, AT5G31999, AT5G32022, AT5G32053, AT5G32089, AT5G32103, AT5G32112, AT5G32358, AT5G32433, AT5G32434, AT5G32436, AT5G32440, AT5G32470,
AT5G32471, AT5G32540, AT5G32576, AT5G32580, AT5G32600, AT5G32605, AT5G32616, AT5G32619, AT5G32630, AT5G32690, AT5G32825, AT5G32875, AT5G32950, AT5G32975, AT5G33050, AT5G33070, AT5G33075, AT5G33175, AT5G33257, AT5G33280, AT5G33306, AT5G33330, AT5G33350, AT5G33380, AT5G33398,
AT5G33402, AT5G33410, AT5G33415, AT5G33420, AT5G33421, AT5G33432, AT5G33434, AT5G33442, AT5G33533, AT5G33715, AT5G33990, AT5G34082, AT5G34602, AT5G34728, AT5G34770, AT5G34820, AT5G34828, AT5G34832, AT5G34833, AT5G34835, AT5G34839, AT5G34840, AT5G34847, AT5G34848, AT5G34849,
AT5G34852, AT5G34854, AT5G34857, AT5G34859, AT5G34860, AT5G34861, AT5G34868, AT5G34869, AT5G34870, AT5G34871, AT5G34882, AT5G34925, AT5G34945, AT5G34960, AT5G34965, AT5G35045, AT5G35050, AT5G35057, AT5G35076, AT5G35100, AT5G35116, AT5G35120, AT5G35130, AT5G35170, AT5G35180,
AT5G35200, AT5G35205, AT5G35240, AT5G35280, AT5G35320, AT5G35331, AT5G35332, AT5G35340, AT5G35341, AT5G35344, AT5G35356, AT5G35375, AT5G35405, AT5G35413, AT5G35416, AT5G35420, AT5G35425, AT5G35430, AT5G35470, AT5G35475, AT5G35480, AT5G35495, AT5G35526, AT5G35555, AT5G35560,
AT5G35570, AT5G35575, AT5G35580, AT5G35605, AT5G35607, AT5G35610, AT5G35680, AT5G35688, AT5G35690, AT5G35695, AT5G35725, AT5G35730, AT5G35740, AT5G35753, AT5G35760, AT5G35775, AT5G35777, AT5G35780, AT5G35800, AT5G35802, AT5G35805, AT5G35810, AT5G35820, AT5G35860, AT5G35870,
AT5G35918, AT5G35926, AT5G35930, AT5G35932, AT5G35935, AT5G35945, AT5G35950, AT5G35965, AT5G35970, AT5G35995, AT5G36002, AT5G36100, AT5G36125, AT5G36130, AT5G36190, AT5G36210, AT5G36223, AT5G36226, AT5G36228, AT5G36230, AT5G36270, AT5G36293, AT5G36296, AT5G36300, AT5G36900,
AT5G36925, AT5G36930, AT5G36935, AT5G36937, AT5G36960, AT5G36980, AT5G36990, AT5G37000, AT5G37017, AT5G37040, AT5G37080, AT5G37120, AT5G37125, AT5G37130, AT5G37160, AT5G37170, AT5G37220, AT5G37320, AT5G37340, AT5G37351, AT5G37352, AT5G37360, AT5G37381, AT5G37430, AT5G37440,
AT5G37442, AT5G37470, AT5G37475, AT5G37476, AT5G37478, AT5G37480, AT5G37490, AT5G37520, AT5G37560, AT5G37570, AT5G37590, AT5G37610, AT5G37740, AT5G37760, AT5G37790, AT5G37795, AT5G37875, AT5G37940, AT5G37980, AT5G38000, AT5G38005, AT5G38035, AT5G38070, AT5G38080, AT5G38100,
AT5G38130, AT5G38170, AT5G38195, AT5G38200, AT5G38210, AT5G38212, AT5G38250, AT5G38270, AT5G38285, AT5G38290, AT5G38300, AT5G38365, AT5G38370, AT5G38380, AT5G38386, AT5G38393, AT5G38396, AT5G38400, AT5G38440, AT5G38460, AT5G38510, AT5G38550, AT5G38590, AT5G38595, AT5G38600,
AT5G38610, AT5G38690, AT5G38710, AT5G38720, AT5G38780, AT5G38790, AT5G38820, AT5G38850, AT5G38870, AT5G38940, AT5G38950, AT5G38975, AT5G39010, AT5G39080, AT5G39090, AT5G39110, AT5G39205, AT5G39240, AT5G39245, AT5G39250, AT5G39410, AT5G39471, AT5G39493, AT5G39530, AT5G39532,
AT5G39533, AT5G39540, AT5G39580, AT5G39670, AT5G39770, AT5G39790, AT5G39840, AT5G39850, AT5G39861, AT5G39880, AT5G39970, AT5G39980, AT5G39990, AT5G39995, AT5G40020, AT5G40040, AT5G40060, AT5G40130, AT5G40290, AT5G40300, AT5G40310, AT5G40316, AT5G40340, AT5G40348, AT5G40450,
AT5G40460, AT5G40490, AT5G40510, AT5G40520, AT5G40570, AT5G40620, AT5G40630, AT5G40690, AT5G40790, AT5G40810, AT5G40880, AT5G40900, AT5G40910, AT5G40945, AT5G40960, AT5G41020, AT5G41071, AT5G41100, AT5G41109, AT5G41120, AT5G41140, AT5G41170, AT5G41180, AT5G41280, AT5G41300,
AT5G41310, AT5G41320, AT5G41330, AT5G41400, AT5G41401, AT5G41420, AT5G41430, AT5G41460, AT5G41470, AT5G41550, AT5G41580, AT5G41612, AT5G41620, AT5G41630, AT5G41640, AT5G41670, AT5G41690, AT5G41720, AT5G41750, AT5G41755, AT5G41760, AT5G41761, AT5G41765, AT5G41770, AT5G41780,
AT5G41810, AT5G41835, AT5G41908, AT5G41980, AT5G42010, AT5G42150, AT5G42170, AT5G42190, AT5G42200, AT5G42203, AT5G42220, AT5G42223, AT5G42280, AT5G42310, AT5G42320, AT5G42325, AT5G42330, AT5G42440, AT5G42460, AT5G42470, AT5G42490, AT5G42530, AT5G42560, AT5G42567, AT5G42610,
AT5G42620, AT5G42645, AT5G42660, AT5G42670, AT5G42677, AT5G42690, AT5G42740, AT5G42765, AT5G42785, AT5G42860, AT5G42930, AT5G42940, AT5G42955, AT5G42965, AT5G43040, AT5G43065, AT5G43066, AT5G43100, AT5G43120, AT5G43150, AT5G43180, AT5G43190, AT5G43196, AT5G43260, AT5G43310,
AT5G43405, AT5G43415, AT5G43420, AT5G43490, AT5G43520, AT5G43530, AT5G43535, AT5G43550, AT5G43560, AT5G43620, AT5G43640, AT5G43740, AT5G43790, AT5G43800, AT5G43830, AT5G43870, AT5G43920, AT5G43930, AT5G44000, AT5G44005, AT5G44040, AT5G44065, AT5G44080, AT5G44090, AT5G44255,
AT5G44260, AT5G44270, AT5G44286, AT5G44306, AT5G44320, AT5G44375, AT5G44380, AT5G44410, AT5G44417, AT5G44418, AT5G44440, AT5G44470, AT5G44490, AT5G44530, AT5G44540, AT5G44562, AT5G44565, AT5G44568, AT5G44570, AT5G44572, AT5G44575, AT5G44582, AT5G44585, AT5G44600, AT5G44660,
AT5G44680, AT5G44690, AT5G44705, AT5G44770, AT5G44820, AT5G44830, AT5G44840, AT5G44860, AT5G44894, AT5G44940, AT5G44973, AT5G44980, AT5G45020, AT5G45030, AT5G45095, AT5G45113, AT5G45180, AT5G45190, AT5G45200, AT5G45220, AT5G45230, AT5G45240, AT5G45276, AT5G45290, AT5G45350,
AT5G45472, AT5G45500, AT5G45510, AT5G45520, AT5G45530, AT5G45560, AT5G45570, AT5G45640, AT5G45650, AT5G45660, AT5G45690, AT5G45700, AT5G45715, AT5G45730, AT5G45840, AT5G45905, AT5G45920, AT5G45960, AT5G45973, AT5G45990, AT5G46000, AT5G46010, AT5G46025, AT5G46040, AT5G46060,
AT5G46070, AT5G46080, AT5G46170, AT5G46260, AT5G46295, AT5G46430, AT5G46450, AT5G46460, AT5G46490, AT5G46530, AT5G46560, AT5G46580, AT5G46600, AT5G46710, AT5G46720, AT5G46730, AT5G46770, AT5G46780, AT5G46810, AT5G46840, AT5G46850, AT5G46900, AT5G46910, AT5G46920, AT5G46940,
AT5G47020, AT5G47030, AT5G47050, AT5G47070, AT5G47090, AT5G47130, AT5G47160, AT5G47210, AT5G47229, AT5G47260, AT5G47330, AT5G47360, AT5G47380, AT5G47390, AT5G47400, AT5G47420, AT5G47480, AT5G47510, AT5G47530, AT5G47590, AT5G47610, AT5G47700, AT5G47740, AT5G47818, AT5G47830,
AT5G47860, AT5G47890, AT5G47900, AT5G47940, AT5G47950, AT5G48020, AT5G48110, AT5G48200, AT5G48220, AT5G48240, AT5G48270, AT5G48290, AT5G48320, AT5G48340, AT5G48360, AT5G48370, AT5G48385, AT5G48412, AT5G48500, AT5G48560, AT5G48570, AT5G48590, AT5G48605, AT5G48650, AT5G48655,
AT5G48657, AT5G48700, AT5G48710, AT5G48730, AT5G48760, AT5G48780, AT5G48790, AT5G48860, AT5G48900, AT5G48970, AT5G48980, AT5G49000, AT5G49060, AT5G49110, AT5G49120, AT5G49140, AT5G49170, AT5G49210, AT5G49215, AT5G49220, AT5G49301, AT5G49320, AT5G49370, AT5G49420, AT5G49430,
AT5G49435, AT5G49440, AT5G49448, AT5G49530, AT5G49555, AT5G49580, AT5G49600, AT5G49610, AT5G49640, AT5G49665, AT5G49690, AT5G49710, AT5G49760, AT5G49780, AT5G49790, AT5G49840, AT5G49870, AT5G49920, AT5G49945, AT5G49950, AT5G49990, AT5G50010, AT5G50011, AT5G50012, AT5G50020,
AT5G50050, AT5G50110, AT5G50115, AT5G50130, AT5G50150, AT5G50180, AT5G50270, AT5G50290, AT5G50310, AT5G50315, AT5G50340, AT5G50360, AT5G50361, AT5G50370, AT5G50450, AT5G50460, AT5G50500, AT5G50760, AT5G50801, AT5G50860, AT5G50900, AT5G50915, AT5G50940, AT5G51030, AT5G51055,
AT5G51080, AT5G51105, AT5G51140, AT5G51190, AT5G51220, AT5G51250, AT5G51260, AT5G51270, AT5G51300, AT5G51320, AT5G51380, AT5G51390, AT5G51470, AT5G51490, AT5G51580, AT5G51590, AT5G51630, AT5G51670, AT5G51680, AT5G51790, AT5G51795, AT5G51800, AT5G51812, AT5G51830, AT5G51840,
AT5G51845, AT5G51910, AT5G51970, AT5G52010, AT5G52050, AT5G52055, AT5G52065, AT5G52070, AT5G52080, AT5G52130, AT5G52150, AT5G52160, AT5G52180, AT5G52190, AT5G52415, AT5G52450, AT5G52530, AT5G52540, AT5G52610, AT5G52710, AT5G52730, AT5G52780, AT5G52790, AT5G52810, AT5G52880,
AT5G52890, AT5G52901, AT5G52930, AT5G52990, AT5G53010, AT5G53030, AT5G53070, AT5G53140, AT5G53144, AT5G53150, AT5G53220, AT5G53230, AT5G53310, AT5G53330, AT5G53360, AT5G53380, AT5G53420, AT5G53440, AT5G53490, AT5G53500, AT5G53540, AT5G53570, AT5G53588, AT5G53590, AT5G53592,
AT5G53610, AT5G53620, AT5G53635, AT5G53640, AT5G53720, AT5G53750, AT5G53780, AT5G53800, AT5G53830, AT5G53840, AT5G53850, AT5G53900, AT5G53905, AT5G53930, AT5G53940, AT5G53960, AT5G54030, AT5G54067, AT5G54100, AT5G54200, AT5G54215, AT5G54320, AT5G54360, AT5G54365, AT5G54375,
AT5G54420, AT5G54450, AT5G54460, AT5G54480, AT5G54520, AT5G54530, AT5G54540, AT5G54569, AT5G54580, AT5G54585, AT5G54720, AT5G54750, AT5G54790, AT5G54820, AT5G54830, AT5G54880, AT5G54930, AT5G54940, AT5G54970, AT5G55040, AT5G55050, AT5G55060, AT5G55070, AT5G55100, AT5G55132,
AT5G55135, AT5G55180, AT5G55270, AT5G55350, AT5G55380, AT5G55505, AT5G55507, AT5G55510, AT5G55520, AT5G55530, AT5G55565, AT5G55570, AT5G55610, AT5G55640, AT5G55650, AT5G55660, AT5G55690, AT5G55780, AT5G55830, AT5G55855, AT5G55860, AT5G55893, AT5G55896, AT5G55970, AT5G56040,
AT5G56050, AT5G56061, AT5G56075, AT5G56100, AT5G56120, AT5G56160, AT5G56200, AT5G56220, AT5G56240, AT5G56310, AT5G56325, AT5G56350, AT5G56369, AT5G56390, AT5G56400, AT5G56430, AT5G56440, AT5G56460, AT5G56530, AT5G56560, AT5G56700, AT5G56730, AT5G56800, AT5G56820, AT5G56830,
AT5G56840, AT5G56850, AT5G56865, AT5G56880, AT5G56890, AT5G56900, AT5G56920, AT5G56960, AT5G56975, AT5G56980, AT5G56990, AT5G57035, AT5G57100, AT5G57123, AT5G57130, AT5G57150, AT5G57170, AT5G57181, AT5G57200, AT5G57210, AT5G57330, AT5G57340, AT5G57400, AT5G57480, AT5G57510,
AT5G57640, AT5G57655, AT5G57670, AT5G57710, AT5G57720, AT5G57770, AT5G57785, AT5G57790, AT5G57840, AT5G57887, AT5G57960, AT5G58030, AT5G58100, AT5G58110, AT5G58160, AT5G58280, AT5G58300, AT5G58330, AT5G58375, AT5G58390, AT5G58410, AT5G58412, AT5G58510, AT5G58520, AT5G58540,
AT5G58595, AT5G58660, AT5G58720, AT5G58750, AT5G58784, AT5G58787, AT5G58790, AT5G58820, AT5G58830, AT5G58900, AT5G58950, AT5G59050, AT5G59055, AT5G59080, AT5G59100, AT5G59105, AT5G59140, AT5G59230, AT5G59350, AT5G59360, AT5G59385, AT5G59410, AT5G59490, AT5G59650, AT5G59680,
AT5G59700, AT5G59790, AT5G59840, AT5G59930, AT5G59940, AT5G59945, AT5G59990, AT5G60050, AT5G60130, AT5G60140, AT5G60142, AT5G60150, AT5G60170, AT5G60190, AT5G60250, AT5G60260, AT5G60270, AT5G60370, AT5G60460, AT5G60530, AT5G60570, AT5G60580, AT5G60670, AT5G60680, AT5G60700,
AT5G60710, AT5G60720, AT5G60760, AT5G60800, AT5G60820, AT5G60940, AT5G60966, AT5G61040, AT5G61090, AT5G61100, AT5G61110, AT5G61240, AT5G61290, AT5G61300, AT5G61330, AT5G61445, AT5G61470, AT5G61490, AT5G61540, AT5G61550, AT5G61560, AT5G61570, AT5G61590, AT5G61610, AT5G61620,
AT5G61630, AT5G61660, AT5G61710, AT5G61820, AT5G61890, AT5G61920, AT5G61940, AT5G61950, AT5G61970, AT5G61990, AT5G62065, AT5G62110, AT5G62240, AT5G62260, AT5G62280, AT5G62290, AT5G62300, AT5G62330, AT5G62340, AT5G62420, AT5G62460, AT5G62510, AT5G62560, AT5G62570, AT5G62576,
AT5G62610, AT5G62650, AT5G62750, AT5G62760, AT5G62770, AT5G62780, AT5G62800, AT5G62820, AT5G62830, AT5G62890, AT5G62910, AT5G62950, AT5G62960, AT5G62998, AT5G63010, AT5G63060, AT5G63063, AT5G63070, AT5G63080, AT5G63085, AT5G63135, AT5G63168, AT5G63170, AT5G63190, AT5G63220,
AT5G63250, AT5G63260, AT5G63290, AT5G63350, AT5G63490, AT5G63520, AT5G63550, AT5G63640, AT5G63690, AT5G63740, AT5G63820, AT5G63900, AT5G63905, AT5G63930, AT5G63940, AT5G63960, AT5G64010, AT5G64030, AT5G64090, AT5G64100, AT5G64110, AT5G64130, AT5G64150, AT5G64170, AT5G64220,
AT5G64250, AT5G64270, AT5G64341, AT5G64342, AT5G64343, AT5G64380, AT5G64395, AT5G64400, AT5G64401, AT5G64450, AT5G64480, AT5G64501, AT5G64550, AT5G64552, AT5G64590, AT5G64685, AT5G64690, AT5G64710, AT5G64790, AT5G64820, AT5G64830, AT5G64855, AT5G64870, AT5G64910, AT5G64950,
AT5G65040, AT5G65100, AT5G65120, AT5G65130, AT5G65207, AT5G65220, AT5G65240, AT5G65260, AT5G65290, AT5G65305, AT5G65320, AT5G65370, AT5G65380, AT5G65470, AT5G65480, AT5G65533, AT5G65535, AT5G65560, AT5G65570, AT5G65615, AT5G65650, AT5G65660, AT5G65685, AT5G65687, AT5G65760,
AT5G65860, AT5G65900, AT5G65910, AT5G65925, AT5G66050, AT5G66053, AT5G66070, AT5G66090, AT5G66220, AT5G66290, AT5G66340, AT5G66370, AT5G66430, AT5G66470, AT5G66520, AT5G66540, AT5G66590, AT5G66600, AT5G66650, AT5G66675, AT5G66710, AT5G66770, AT5G66790, AT5G66810, AT5G66940,
AT5G66950, AT5G66960, AT5G67050, AT5G67200, AT5G67265, AT5G67290, AT5G67340, AT5G67390, AT5G67410, AT5G67411, AT5G67430, AT5G67540, AT5G67610, AT5G67620, AT5MAT, ATAF2, ATAN11, ATB' ALPHA, ATB' BETA, ATB' DELTA, ATBCAT-5, ATBETAFRUCT4, ATCAD4, ATCES1, ATCOAE,
ATCRT1, ATCSLA15, ATCTH, ATE1, ATERDJ2A, ATERDJ3A, ATERDJ3B, ATG12A, ATG13, ATG18B, ATG18D, ATG2, ATG3, ATG8B, ATG8C, ATG8E, ATG8F, ATG8G, ATG8H, ATGA2OX1, ATGP4, ATH1, ATH13, ATHB13, ATHM2,
ATI2, AtIPCS1, ATJ1, ATJ6, ATK3, ATK4, AtkdsA1, ATKDSA2, ATL15, ATL2, ATL3, ATL4H, ATL5, ATL8, ATL9, AtLEA4-1, ATLIG4, ATM, ATM1, ATM2, ATMAK3, ATMAP4K ALPHA1, ATMAP65-6, ATMDAR2, ATML1,
ATMPK13, AtMYB103, ATN1, AtNug2, ATO, ATOEP16-2, ATP-PRT2, ATP3, ATPC1, ATPD, ATPMEPCRB, ATPMEPCRC, ATPMEPCRD, AtPOT1a, AtPOT1b, ATR, ATR1, ATR2, ATRER1A, ATRER1C1, ATRPAC42, ATRZ-1A, AtRZ-1c, ATS, ATS1,
ATS2, ATS3, ATSAC1, ATSDI1, AtSec20, ATSERAT3;1, ATSK12, ATSMC2, ATSPO11-1, AtSPO22, ATSRL1, ATSTE24, ATTPPA, ATTPS6, ATU2AF65A, ATUBC2-1, ATVPS33, ATX1, ATX2, ATXR6, ATXRCC1, AUF1, AUF2, AUG2, AUR1,
AUR2, AUR3, AUX1, AVA-P2, AVA-P4, AVP1, AXR1, AXR4, AXS2, AZI1, B ALPHA, B70, B73, BAG3, BAG7, BAM1, BAM7, BAN, BARS1, BAS, BAS1, BASS2, BAT1, BB, BBD1,
BBX14, BBX15, BBX16, BBX17, BBX18, BBX19, BBX21, bbx23, BBX26, BBX27, BBX28, BBX32, BCA3, BCA5, BCA6, BCAT-1, BCAT-2, BCCP2, BCDH BETA1, BCE2, BCS1, BEE1, BEE2, BEH1, BEL1,
BEL10, BEN1, BES1, BET10, BET9, BFN1, BFT, BGAL10, BGAL12, BGAL14, BGAL15, BGAL2, BGAL4, BGAL5, BGAL7, BGAL8, BGLU1, BGLU15, BGLU16, BGLU17, BGLU19, BGLU2, BGLU21, BGLU22, BGLU28,
BGLU29, BGLU31, BGLU32, BGLU4, BGLU40, BGLU41, BGLU42, BGLU43, BGLU44, BGLU45, BGLU46, BGLU6, BGLU8, bHLH071, bHLH093, BHLH101, bHLH121, BHLH32, bHLH34, bHLH38, BHLH92, BIG, BIGYIN, BIL4, BIM1,
BIN4, BIP1, BIP3, BIR1, BIR6, BKI1, BLH1, BLH11, BLH4, BLH5, BLH6, BLH7, BLH8, BLT, BMY3, BNQ2, BNQ3, BON1, BON3, BOP1, BOP2, BPA1, BPC1, BPC2, BPG2,
BPM1, BPM6, BPS1, BPS2, BR6OX1, BR6OX2, BRC1, BRCC36A, BRG1, BRG2, BRG3, BRH1, BRI1, BRIZ1, BRL1, BRL2, BRM, BRS1, BS1, BS14A, BSH, BSK1, BSK10, BSK11, BSK2,
BSK5, BSK7, BSK8, BSM, BST1, BSU1, BT2, BT4, BT5, BTF3, BTI2, BTI3, BTR1L, BTS, BUB3.1, BUB3.2, BUBR1, BUD2, BUG22, BXL1, bZIP, bZIP1, bZIP2, BZIP24, BZIP25,
BZIP28, bZIP3, bZIP4, bZIP42, BZIP49, BZIP53, bZIP58, BZIP60, bZIP7, BZO1, BZO2H3, c-NAD-MDH1, c-NAD-MDH2, C/VIF1, C4H, CA1, CA2, CAB1, CAB2, CAB3, CAC1, CAC2, CAD1, CAD3, CAD9,
CAF1, CAF1b, CAK4, CAL, CALS1, CalS7, CAM1, CAM3, CAM4, CAM5, CAM6, CAMBP25, Cand3, Cand6, Cand7, CAO, CASP, CASP5, CAT1, CAT2, CAT3, CAT6, CAX1, CAX2, CAX5,
CAX7, CB5-A, CB5-B, CB5-D, CB5-E, CBF1, CBF2, CBL10, CBL3, CBL6, CBL9, CBP20, CBSX6, CCA1, CCB1, CCC1, CCD1, CcdA, CCH, CCL, CCR1, CCR2, CCR3, CCS, CCT,
CCT1, CDA1, CDC20.1, CDC20.2, CDC45, CDC48, CDC6, CDEF1, CDF1, CDF2, CDF3, CDG1, CDI, CDKB1;1, CDKB1;2, CDKB2;2, CDKC2, CDKC;1, CDKD1;1, CDKD1;3, CDL1, CDPK1, CDPK19, CDS5, CDT1A,
CDT1B, CEF, CEG, CEJ1, CEL5, CEN2, CEP1, CEP2, CER10, CER3, CER4, CERK1, CES, CESA1, CESA2, CESA9, CEV1, CFM2, CFM3B, CGA1, CH1, CHAL, CHB3, CHI, CHL,
CHL-CPN10, CHLI2, CHLM, CHR11, CHR17, chr31, CHR34, CHR38, CHR40, CHR42, CHR5, CHR8, CHUP1, CHX10, CHX11, CHX15, CHX17, CHX21, CHX26, chx28, CHX6B, CHX9, CHY1, CIA2, cICDH,
CID10, CID12, CID13, CID3, CID6, CID7, CID9, CIL, CINV1, CINV2, CIP1, CIP4.1, CIP8, CIPK1, CIPK12, CIPK13, CIPK16, CIPK17, CIPK20, CIPK21, CIPK23, CIPK25, CIPK26, CIPK4, CIPK5,
CIPK8, CIPK9, CJD1, CK1, CKA2, CKB1, CKB2, CKI1, CKL13, CKL2, ckl3, ckl4, CKL6, CKS1, CKX4, CKX5, CKX6, CKX7, CLA1, CLC-A, CLC-B, CLC-C, CLC-E, CLC-F, CLC2,
CLE1, CLE10, CLE11, CLE16, CLE19, CLE2, CLE21, CLE25, CLE26, CLE3, CLE4, CLE40, CLE41, CLE42, CLE43, CLE44, CLE45, CLE5, CLE7, CLE8, CLH2, CLL2, CLO4, CLPB3, CLPC1,
CLPP3, CLPP5, CLPX, CLS, CLUB, CLV3, CM3, CML23, CML30, CML42, CMT1, CMT3, CNGC3, CNGC8, CNX2, COBL2, COBL5, COBL6, COG0212, COI1, COL1, COL2, COL5, COL9, COP1,
COPT3, COPT5, COPT6, COR15B, COR27, COR47, CORI3, COW1, COX6B, CP1, CP12-1, CP12-2, CP29, CP31B, CP33, CP5, CPA, CPD, CPFTSY, CPISCA, CPK1, CPK13, CPK14, CPK15, CPK17,
CPK18, CPK22, CPK27, CPK29, CPK31, CPK32, CPK34, CPK4, CPK6, CPL1, CPL2, CPL3, CPL5, CPN10, CPN20, CPN60B, CPNIFS, CPR1, CPSF100, CPSF73-II, CPSUFE, CPZ, CR88, CRB, CRF1,
CRF11, CRF2, CRF3, CRK, CRK10, CRK2, CRK25, CRK28, CRK29, CRK3, CRK34, CRK38, CRK39, CRK41, CRK42, CRK7, CRLK1, CRN, CRR1, CRR21, CRR22, CRR28, CRR4, CRR7, CRT1,
CRT1a, CRT1b, CRU3, CRY1, CRY2, CSD1, CSD2, CSD3, CSDP1, CSI1, CSLA02, CSLA07, CSLA11, CSLB02, CSLB04, CSLB06, CSLC04, CSLC6, CSLD1, CSLD4, CSLD6, CSLE1, CSLG1, CSLG2, CSLG3,
CSN5A, CSN5B, CSN6A, CSP41A, CSTF77, CSY1, CSY2, CSY3, CSY5, CTC1, CTF18, CTF7, CTR1, CUC2, CUE1, CUL1, CUL3, CUL3B, CUTA, CVP2, CW14, CW9, CWINV2, cwINV4, cwINV6,
CXE13, CXIP1, CXIP2, CXXS2, CYCA1;1, CYCA2;3, CYCA3;2, CYCA3;4, CYCB1;4, CYCB2;2, CYCB2;3, CYCB2;4, CYCB3;1, CYCD1;1, CYCD2;1, CYCD3;1, CYCD4;2, CYCD5;1, CYCH;1, CYCP2;1, CYCP3;2, CYCP4;1, CYCP4;3, CYN, CYP38,
CYP51G1, CYP51G2, CYP702A1, CYP704B1, CYP705A1, CYP705A13, CYP705A18, CYP705A2, CYP705A24, CYP705A25, CYP705A3, CYP705A32, CYP705A33, CYP705A4, CYP705A5, CYP705A8, CYP706A5, CYP706A6, CYP706A7, CYP707A1, CYP707A2, CYP707A3, CYP708A1, CYP708A2, CYP709B3,
CYP71, CYP712A2, CYP71A12, CYP71A14, CYP71A15, CYP71A16, CYP71A19, CYP71A20, CYP71A21, CYP71A23, CYP71A24, CYP71A26, CYP71A27, CYP71B11, CYP71B12, CYP71B14, CYP71B16, CYP71B18, CYP71B2, CYP71B20, CYP71B21, CYP71B22, CYP71B23, CYP71B25, CYP71B27
